base-excision repair, AP site formation via deaminated base removal
Mus musculus, Gene Ontology annotations

A base-excision repair, AP site formation process occurring via excision of a deaminated base.

Identifier: GO:0097510
Parent terms: is a base-excision repair, AP site formation
Aspect: biological process
Evidence codes: IBA biological aspect of ancestor; IEA electronic annotation; ISO sequence orthology

Genes annotated directly (1):
- Ung (uracil DNA glycosylase): involved in, IBA; IEA; ISO

Genes annotated directly: acts upstream of or within, ISO (4):
Rbx1, Ddb1, Cul4a, Dcaf1
